Organism: Homo sapiens
Source: Probes & Drugs

Targets (4):
- CCKBR (cholecystokinin B receptor): cellular pActivity 5.82
- OPRD1 (opioid receptor delta 1): biochemical pActivity 7.38; cellular pActivity 8.15
- CCKAR (cholecystokinin A receptor): cellular pActivity 5.72
- OPRM1 (opioid receptor mu 1): cellular pActivity 7.7

Compound: PD188718
